microRNA set: mitotic sister chromatid segregation
Species: Homo sapiens
Database: miEAA, miRPathDB GO Biological process mature

microRNAs (17):
- hsa-miR-193b-3p
- hsa-miR-210-3p
- hsa-miR-100-5p
- hsa-miR-944
- hsa-miR-215-5p
- hsa-let-7b-5p
- hsa-miR-181c-5p
- hsa-miR-5007-3p
- hsa-miR-181b-5p
- hsa-miR-155-5p
- hsa-miR-615-3p
- hsa-miR-192-5p
- hsa-miR-186-5p
- hsa-miR-92a-3p
- hsa-miR-149-5p
- hsa-miR-5683
- hsa-miR-4278
